# methylcrotonoyl-CoA carboxylase activity

Organism: Xenopus laevis
Source: Gene Ontology annotations
Aspect: molecular function
Evidence codes: IEA electronic annotation

Catalysis of the reaction: 3-methylbut-2-enoyl-CoA + ATP + bicarbonate = trans-3-methylglutaconyl-CoA + ADP + 2 H+ + phosphate.

Genes annotated directly (2):
- mccc1.S (methylcrotonoyl-CoA carboxylase 1 S homeolog): enables, IEA
- mccc2.S (methylcrotonyl-CoA carboxylase subunit 2 S homeolog): enables, IEA

Identifier: GO:0004485
Synonyms: MCCC activity
Parent terms: is a CoA carboxylase activity
